Gene list: Adeno-associated virus - 6 capsid protein VP1
Species: Homo sapiens
Database: Enrichr library Virus-Host PPI P-HIPSTer 2020
Set type: human proteins that interact, or are predicted to interact, with a virus or viral protein
Resource: http://phipster.org/

Genes (35):
CD101, CD244, CD4, CD7, CD8A, CD8B, CTLA4, GPA33, HAPLN1, IGSF3, IGSF6, IGSF9, ITGA4, JAM3, JAML, LSAMP, MXRA8, NPTN, PTPRD, Q6P2N6, SCN1B, SFN, SIRPA, SIRPB1, SIRPB2,
STAT1, THY1, TRGV3, VPREB3, YWHAB, YWHAE, YWHAG, YWHAH, YWHAQ, YWHAZ
